PD-L1-lnc
Homo sapiens, LncTarD

Positively regulated targets (1):
- MYC (MYC proto-oncogene, bHLH transcription factor): Lung adenocarcinoma, interact with protein, cancer progression(+); PMID 33849634
